Organism: Homo sapiens
Source: DSigDB
Evidence: PubChem bioassay activity

Targets (14):
- GLP1R (glucagon like peptide 1 receptor): Potency 2.5119 uM
- NR2E3 (nuclear receptor subfamily 2 group E member 3)
- NCOA1 (nuclear receptor coactivator 1)
- TDP1 (tyrosyl-DNA phosphodiesterase 1): Potency 2.3109 uM; Potency 3.6626 uM
- MITF (melanocyte inducing transcription factor)
- CFTR (CF transmembrane conductance regulator)
- NR5A1 (nuclear receptor subfamily 5 group A member 1)
- IDH1 (isocitrate dehydrogenase (NADP(+)) 1): Potency 2.0596 uM
- NCOA3 (nuclear receptor coactivator 3)
- SMAD3 (SMAD family member 3): Potency 2.5119 uM
- HIF1A (hypoxia inducible factor 1 subunit alpha)
- NFE2L2 (NFE2 like bZIP transcription factor 2): Potency 0.2311 uM; Potency 0.6513 uM
- NR5A2 (nuclear receptor subfamily 5 group A member 2)
- EPAS1 (endothelial PAS domain protein 1)

Compound: Cylindrospermopsin
